Organism: Homo sapiens
Source: Harmonizome dataset GO Biological Process Annotations 2025
Set type: biological process
Association: gene-biological process associations from curated gene annotations
Measurement: association by literature curation

Genes (21):
ABCA2 GPLD1 TGFBR1 GRAMD1C PTCH1 CYP7A1 LRP6 SMOX GPR155 PMVK TGFB1 TGFBR2 GRAMD1B GRAMD1A SMAD2 CES1 NFE2L1 CCR5 CCL3 OSBPL7 MLC1

Gene set: response to cholesterol
Any process that results in a change in state or activity of a cell or an organism (in terms of movement, secretion, enzyme production, gene expression, etc.) as a result of a cholesterol stimulus. (Gene Ontology, GO_0070723)
Link: http://amigo.geneontology.org/amigo/term/GO:0070723
